bicarbonate transport
Sus scrofa, Gene Ontology annotations

The directed movement of bicarbonate into, out of or within a cell, or between cells, by means of some agent such as a transporter or pore.

Identifier: GO:0015701
Synonyms: hydrogencarbonate transport
Parent terms: is a transport
Aspect: biological process
Evidence codes: IBA biological aspect of ancestor; IEA electronic annotation; ISS sequence or structural similarity

Genes annotated directly (4):
- CFTR (CF transmembrane conductance regulator): involved in, IBA; IEA; ISS
- SLC4A10 (solute carrier family 4 member 10): involved in, IBA
- SLC4A7 (solute carrier family 4 member 7): involved in, IBA
- SLC4A9 (solute carrier family 4 member 9): involved in, IBA

Genes annotated directly: involved in, IBA; IEA (4):
SLC4A4 SLC4A3 SLC4A1 SLC4A8

Genes annotated directly: involved in, IEA (16):
BEST1, BEST2, BEST4, CA4, SLC26A1, SLC26A10, SLC26A3, SLC26A6, SLC26A7, SLC39A10, SLC39A12, SLC39A14, SLC39A4, SLC39A5, SLC39A8, SLC4A11
